# small utricle

Organism: Mus musculus
Source: Mouse Genome Informatics, Mammalian Phenotype annotations of single-gene genotypes

reduced size of the larger of the two sacs in the vestibule

Genes whose perturbation gives this phenotype (3):
- Tbx10 (T-box 10): Tbx10<Dc>/Tbx10<+> PMID:5297683
- Sox2 (SRY (sex determining region Y)-box 2): Sox2<lcc>/Sox2<lcc> PMID:15846349; Sox2<lcc>/Sox2<tm1Rlb> PMID:15846349
- Six1 (sine oculis-related homeobox 1): Six1<Cwe>/Six1<Cwe> PMID:19389353

Identifier: MP:0004336
Synonyms: decreased utricle size; reduced utricle size
Parent terms: is a abnormal utricle morphology
